# hsa-let-7a-5p (part 1 of 4)

Organism: Homo sapiens
Source: DIANA-TarBase v9

Targets supported by CLASH (3):
- LILRB4 (leukocyte immunoglobulin like receptor B4)
- RPL9 (ribosomal protein L9)
- ZNF555 (zinc finger protein 555)

Targets supported by CLASH, Chimeric fragments, HITS-CLIP (1):
- PNRC1 (proline rich nuclear receptor coactivator 1)

Targets supported by CLASH, Chimeric fragments, HITS-CLIP, Luciferase Reporter Assay, Microarrays, PAR-CLIP, Western Blot, qCLASH (1):
HMGA2

Targets supported by CLASH, Chimeric fragments, HITS-CLIP, Microarrays, PAR-CLIP (1):
DICER1

Targets supported by CLASH, Chimeric fragments, HITS-CLIP, PAR-CLIP (3):
- ZNF629 (zinc finger protein 629)
- UBAP2 (ubiquitin associated protein 2)
- ZNF644 (zinc finger protein 644)

Targets supported by CLASH, Chimeric fragments, HITS-CLIP, PAR-CLIP, qCLASH (4):
ERO1A, MT-ATP6, MT-CO1, ZFP36

Targets supported by CLASH, HITS-CLIP (2):
- RPS15A (ribosomal protein S15a)
- RPSA (ribosomal protein SA)

Targets supported by CLASH, HITS-CLIP, Microarrays, PAR-CLIP, qCLASH (2):
TRIB1, BPTF

Targets supported by CLASH, HITS-CLIP, PAR-CLIP (19):
- AGO1 (argonaute RISC component 1)
- BCOR (BCL6 corepressor)
- CCNB2 (cyclin B2)
- CEP170B (centrosomal protein 170B)
- CS (citrate synthase)
- DEGS1 (delta 4-desaturase, sphingolipid 1)
- DNAJC6 (DnaJ heat shock protein family (Hsp40) member C6)
- EIF3C (eukaryotic translation initiation factor 3 subunit C)
- GBF1 (golgi brefeldin A resistant guanine nucleotide exchange factor 1)
- GPN1 (GPN-loop GTPase 1)
- KPNA6 (karyopherin subunit alpha 6)
- MTUS1 (microtubule associated scaffold protein 1)
- PCIF1 (phosphorylated CTD interacting factor 1)
- POU3F2 (POU class 3 homeobox 2)
- SLC35A4 (solute carrier family 35 member A4)
- TAB2 (TGF-beta activated kinase 1 (MAP3K7) binding protein 2)
- TMEM201 (transmembrane protein 201)
- TSPAN3 (tetraspanin 3)
- ZCCHC9 (zinc finger CCHC-type containing 9)

Targets supported by CLASH, HITS-CLIP, PAR-CLIP, qCLASH (10):
AGO2, BAZ2A, CCNG1, CDK6, CNOT9, DCBLD2, DUSP5, MT-ND5, USP14, WIPI2

Targets supported by CLASH, HITS-CLIP, qCLASH (1):
PSMA2

Targets supported by CLASH, PAR-CLIP (6):
- PALD1 (phosphatase domain containing paladin 1)
- VGLL4 (vestigial like family member 4)
- ALDH7A1 (aldehyde dehydrogenase 7 family member A1)
- MIB1 (MIB E3 ubiquitin protein ligase 1)
- TTC22 (tetratricopeptide repeat domain 22)
- NDUFS2 (NADH:ubiquinone oxidoreductase core subunit S2)

Targets supported by CLASH, PAR-CLIP, qCLASH (1):
- GP5 (glycoprotein V platelet)

Targets supported by CLASH, qCLASH (1):
MT-ATP8

Targets supported by Chimeric fragments (22):
- DNAJC21 (DnaJ heat shock protein family (Hsp40) member C21)
- CKB (creatine kinase B)
- ZC3H11A (zinc finger CCCH-type containing 11A)
- GPBP1L1 (GC-rich promoter binding protein 1 like 1)
- PTOV1 (PTOV1 extended AT-hook containing adaptor protein)
- C1D (C1D nuclear receptor corepressor)
- CRLF3 (cytokine receptor like factor 3)
- BUD31 (BUD31 spliceosome associated protein)
- SLC37A3 (solute carrier family 37 member 3)
- MED8 (mediator complex subunit 8)
- NEFL (neurofilament light chain)
- HPRT1 (hypoxanthine phosphoribosyltransferase 1)
- SAT1 (spermidine/spermine N1-acetyltransferase 1)
- TIMM21 (translocase of inner mitochondrial membrane 21)
- ID2 (inhibitor of DNA binding 2)
- TSN (translin)
- ZNF140 (zinc finger protein 140)
- HOXD10 (homeobox D10)
- TXN (thioredoxin)
- PLS3 (plastin 3)
- HOXB7 (homeobox B7)
- SMIM12 (small integral membrane protein 12)

Targets supported by Chimeric fragments, HITS-CLIP (37):
UBE2B, NAPG, NCR3LG1, NMT1, TNPO3, CTDNEP1, THAP1, UAP1, ORMDL3, GORAB, MAP3K10, EIF3D, AMOT, RUNX1T1, HAND1, MATR3, TIMM23, ENTREP2, SLC22A17, HNRNPH2, RRS1, NDUFB4, ZNF620, ZNF569, EIF3F,
RNF8, RAP2A, KCNJ2, ZNF146, ZNF566, SMAD1, UQCRH, KLF9, RIOK1, DENND6A, C18orf32, MEAF6

Targets supported by Chimeric fragments, HITS-CLIP, Luciferase Reporter Assay, Microarrays, PAR-CLIP, Western Blot, qCLASH (1):
IGF1R

Targets supported by Chimeric fragments, HITS-CLIP, Luciferase Reporter Assay, PAR-CLIP (1):
PRDM1

Targets supported by Chimeric fragments, HITS-CLIP, Microarrays, PAR-CLIP (11):
- AKAP8 (A-kinase anchoring protein 8)
- ARID3B (AT-rich interaction domain 3B)
- CHD7 (chromodomain helicase DNA binding protein 7)
- FNDC3A (fibronectin type III domain containing 3A)
- HIC2 (HIC ZBTB transcriptional repressor 2)
- MAPK6 (mitogen-activated protein kinase 6)
- MTF2 (metal response element binding transcription factor 2)
- NFE2L3 (NFE2 like bZIP transcription factor 3)
- SERPINB9 (serpin family B member 9)
- SOX4 (SRY-box transcription factor 4)
- TMEM243 (transmembrane protein 243)

Targets supported by Chimeric fragments, HITS-CLIP, Microarrays, PAR-CLIP, qCLASH (10):
BAZ1A, CHERP, E2F5, FBXW11, KLF10, PGRMC1, PPP1R12A, RHOB, SRRM2, TSC22D2

Targets supported by Chimeric fragments, HITS-CLIP, PAR-CLIP (220):
CBX5, MTNAP1, MEX3C, MTMR2, ZDHHC9, TAOK1, AP1M1, RAB4A, ZDHHC21, FBXO45, YTHDF3, RBM48, OXR1, NCOA7, MRPS16, MORC3, RFX1, AKAP10, CTPS1, MASTL, RNMT, KIF18B, ZNF256, NME6, DHX33,
TMBIM1, CDT1, SSBP4, TBPL1, ATP6V1A, NELFCD, HOXA10, PLAG1, ZNF697, PAG1, MLLT10, PCNP, TAF5L, ANKHD1-EIF4EBP3, ZFHX4, ATXN1, DNA2, FAXC, MAL2, CLINT1, SURF4, RAB5C, POGZ, NID1, S100PBP,
SACK1G, UBE2T, FOXC1, SETD5, SNX16, RAB21, PSMC3IP, SOAT1, CHD6, SHOC2, SLC5A3, LRRC8B, NAP1L4, TCEAL8, BEND4, MMS22L, STX16, ODC1, SALL1, QRICH1, HNRNPF, RPL8, NCOA2, MKRN1, MSMO1,
DNAJC11, GNA12, RBM12B, NRF1, ZNF507, TICAM1, SAMD4B, ARL5A, DPM2, ZNF639, MIER3, ASPNAT, USP42, C5orf24, ZNF691, LCOR, MSL2, B4GALT6, OTUD3, PCNA, SCML1, GTF3A, RIOX1, NAP1L1, RNF149,
RNPS1, NUP62, VANGL1, HOXB6, MAPKAP1, LRRC41, NKRF, FOXA1, ACLY, CDCA4, SETD1A, SKI, SLC29A1, SSRP1, TMOD2, SLC35B4, ZNF142, RSAD1, SOCS7, GPR180, SOCS4, UBE3B, PEG10, LYSMD3, LMNB1,
TXNDC11, KARS1, NAA30, GPRC5A, SSX2IP, DMWD, EGLN1, POLR2B, GPR63, COX14, AP3M1, SPEN, PHF6, MCM7, GMNN, DIS3L, TUB, ARID1A, LGALS3BP, STARD7, MYO9A, SRF, MRI1, WNT5A, SMG8,
HSDL1, EIF1AX, RNF26, ZMYND11, GNAI1, ZNF638, RAP2C, FASTKD5, USP36, ZMAT3, CDK2, ANKLE2, PPP6R3, HOXA3, GNB2, BCL2, RFX7, CSNK1E, POMK, CLN6, FZD8, DDX24, TRIR, RPS14, SUDS3,
FAM171B, PAFAH1B1, KLHL42, PPP2CA, SF1, ZNF567, ZFX, UBE2O, ZNF799, ZNF57, PALB2, RORA, PTTG1IP, STAU1, HOMER1, ATP6V1C1, CERS2, TASOR2, TOB1, TICRR, EEF2K, KMT5B, TMEM267, LRIG2, TP53INP2,
CHML, HERPUD2, FAM220A, ZNF641, LIN54, UBAP1, NUP58, TMEM167B, NDUFB11, REL, DHX34, ZNF526, KLHL15, SLC71A1, RABEP1, SUOX, TLCD3A, MRPL22, BPNT2, ACSL4

Targets supported by Chimeric fragments, HITS-CLIP, PAR-CLIP, qCLASH (163):
ACVR1B, TTL, IGF2BP1, PTGR3, ARL5B, NUCKS1, ASXL2, FEM1C, NCAPD2, ARL6IP1, GATA6, CLTC, PSMB3, HNRNPA2B1, ZNF703, ACTN4, TMEM38A, HMMR, TMEM209, KBTBD8, UBE2W, LIMS1, HECTD1, RGS16, LMBR1L,
ASXL1, GNG5, SPINT1, CFL2, UTP25, IPO9, SMARCC1, DYRK2, YIPF3, FXR2, NOTCH2, GALNT2, SESN2, DNM2, RIMOC1, BTG2, CRY2, EXOSC10, EIF4G2, STK24, NR6A1, ZNF281, ANP32E, TMEM43, ZBTB39,
PHAF1, AFDN, KBTBD6, CPSF7, ZNF8, RBSN, CNIH1, CEP97, GXYLT1, MAP3K21, ZFP91, STC2, ARCN1, APPBP2, KPNA5, NUP153, ELMOD2, FBL, PURA, KDM5C, PSMD11, ISCU, GOSR1, MARCKSL1, LRIG3,
EPHA4, NFIC, ARL8B, ESPL1, NAA50, ATP2A2, PIGM, ATP6V0E1, ZNF292, MARCKS, TSR1, PHC3, USPL1, PROSER1, LDLR, LRRC58, VTA1, ITPRID2, AKIRIN1, FUS, CAND1, SON, SMARCD1, PDIA3, MAP3K9,
SCAF4, OXA1L, ZNF460, SLC38A2, LAMC1, CRKL, PRKAA2, GNAI3, FOXK1, SMG5, MED13L, SRSF8, GOLT1B, PMAIP1, C5orf22, SMC1A, CTDSPL, FBXL5, MDM2, RDH10, DPF2, ELL, NEMP1, ZNF264, CBX2,
PRPF38B, YOD1, PFN1, CBX4, SENP6, RNASEH2B, PRPF8, FKBP4, ABT1, NOL4L, KMT2D, RRAGA, HSP90AA1, ADNP, TMEM33, SRSF1, ATXN7L3B, CNOT11, ASPM, NDC1, USP24, SLMAP, PXK, CLPTM1, TRRAP,
HIPK2, PDE12, SH3GLB1, SPRYD4, PIAS1, DDX17, GRPEL2, BCL2L13, FOXK2, FLAD1, SDE2, EIF4H, RTL6

Targets supported by Chimeric fragments, HITS-CLIP, qCLASH (8):
MIGA1, PPP2R5C, ARL4C, TRAPPC1, PSMD8, BRF2, MSH2, RPS6KA3

Targets supported by Chimeric fragments, Microarrays, PAR-CLIP (1):
ZC3HAV1

Targets supported by Chimeric fragments, PAR-CLIP (34):
UROD, PHACTR2, PARP1, VKORC1, LDHB, NDUFV3, RPL30, CENPA, TUBA1C, KPNA2, C1QBP, BACC1, CDKN1B, COX7A2L, TNRC6A, C10orf88, KTI12, MRPL58, PNPLA8, ZDHHC7, POLR2A, ZEB1, ATP1B3, TPX2, ANP32B,
CENPQ, PGM3, SERTAD2, REST, CAV2, GNL3, AURKB, ULK3, CRK

Targets supported by Chimeric fragments, PAR-CLIP, qCLASH (2):
ULK1 PIM1

Targets supported by Chimeric fragments, qCLASH (2):
RPS27, SRP9

Targets supported by HITS-CLIP (3754):
A1CF, A2M, AACS, AADAT, AAMP, AARS1, AARSD1, AASDH, AASS, AATF, ABCA5, ABCA8, ABCB1, ABCB6, ABCB7, ABCC11, ABCC4, ABCC5, ABCC8, ABCC9, ABCD2, ABCE1, ABCF2-H2BK1, ABCG1, ABHD11,
ABHD12B, ABHD16A, ABHD18, ABHD3, ABHD6, ABLIM2, ABRA, ABTB1, ABTB3, AC079447.1, ACAA2, ACAD10, ACAD8, ACADSB, ACAP2, ACBD5, ACBD6, ACBD7, ACKR3, ACOT13, ACOT4, ACOT9, ACOX2, ACP2, ACSL6,
ACSS2, ACTBL2, ACTC1, ACTG2, ACTN2, ACTR1B, ACTR8, ACVR1, ACVRL1, ADAM12, ADAM23, ADAM32, ADAMTS15, ADAMTS16, ADAMTS19, ADAMTS2, ADAMTS4, ADAMTS5, ADAMTS6, ADAMTS7, ADAMTS8, ADAMTS9, ADAMTSL2, ADAMTSL5, ADARB2,
ADAT1, ADAT2, ADCK1, ADCK5, ADCY10, ADCY2, ADCY4, ADCY5, ADCY6, ADCY9, ADCYAP1, ADCYAP1R1, ADD2, ADGRA3, ADGRB1, ADGRB2, ADGRD1, ADGRF5, ADGRG2, ADGRG7, ADGRL4, ADH1B, ADH4, ADHFE1, ADI1,
ADM2, ADRA1A, ADRA1B, ADRA2A, AEBP1, AFAP1L1, AFAP1L2, AFF2, AFF3, AFG2B, AFP, AGAP9, AGGF1, AGK, AGPAT4, AGR2, AGT, AHCY, AHI1, AHRR, AIF1L, AIMP1, AIMP2, AJAP1, AK9,
AKAP6, AKR1C1, AKR1C4, ALAS1, ALDH1L2, ALDH3B2, ALDH5A1, ALDH6A1, ALDOA, ALDOB, ALDOC, ALG14, ALG2, ALK, ALOX5, ALOXE3, ALPI, ALPK1, ALPP, ALS2CL, AMACR, AMER2, AMER3, AMFR, AMPH,
ANAPC16, ANGEL2, ANGPT2, ANGPTL2, ANGPTL4, ANK2, ANKAR, ANKDD1A, ANKMY1, ANKMY2, ANKRD1, ANKRD13A, ANKRD18B, ANKRD2, ANKRD34A, ANKRD34B, ANKRD39, ANKRD45, ANKRD6, ANKRD9, ANKS1B, ANO3, ANO4, ANPEP, ANTXR1,
ANXA3, ANXA6, AP1AR, AP1M2, AP2S1, AP4B1, AP4E1, AP5M1, APAF1, APBA1, APBA2, APBB3, APC2, APCDD1, APCDD1L, APH1B, APLF, APLNR, APLP1, APOB, APOD, APOE, APOL1, APOO, APPL2,
APRT, AQP4, AQP9, ARB2A, ARFGAP1, ARFIP2, ARFRP1, ARHGAP10, ARHGAP18, ARHGAP19-SLIT1, ARHGAP20, ARHGAP33, ARHGAP36, ARHGAP44, ARHGAP6, ARHGAP8, ARHGDIB, ARHGEF10, ARHGEF10L, ARHGEF15, ARHGEF16, ARHGEF28, ARHGEF37, ARHGEF6, ARID4A,
ARL1, ARL14EP, ARL15, ARL2-SNX15, ARMC10, ARMC9, ARMCX1, ARMCX5-GPRASP2, ARMH1, ARNT2, ARPC1A, ARPC1B, ARPC5, ARPIN-AP3S2, ARPP21, ARRDC2, ARSJ, ART3, ART4, ARTN, ARV1, ARVCF, ASAP3, ASB7, ASCC1,
ASIC2, ASMTL, ASPA, ASPHD1, ASPHD2, ASPSCR1, ASS1, ASTN1, ASXL3, ATCAY, ATF4, ATG10, ATG3, ATG4C, ATG7, ATL1, ATOX1, ATP11C, ATP13A4, ATP1A2, ATP2A1, ATP2B2, ATP2B3, ATP5MC1, ATP6AP2,
ATP6V1G2-DDX39B, ATP7A, ATP7B, ATP8A1, ATP8A2, ATP8B1, ATP8B4, ATP9B, ATPAF2, ATPSCKMT, ATRIP, ATRNL1, ATXN3, ATXN7, ATXN7L2, AUH, AURKAIP1, AVPI1, AXIN1, B3GALT9, B3GAT1, B3GLCT, B3GNT2, B3GNT4, B3GNT7,
B3GNT9, B4GALT4, B4GALT7, BABAM1, BAG2, BAIAP3, BANF1, BARX2, BBIP1, BBLN, BBS1, BBS2, BCAN, BCAS1, BCAS3, BCDIN3D, BCHE, BCKDHA, BCKDHB, BCL10, BCL11B, BCL2L2, BCL2L2-PABPN1, BCL6, BCLAF3,
BCO2, BCORL1, BDH1, BEGAIN, BEND6, BEST1, BEST3, BEX2, BEX4, BFSP1, BGN, BHLHE22, BHLHE41, BICDL1, BIVM, BLACAT1, BLOC1S5, BLOC1S5-TXNDC5, BMAL1, BMERB1, BMP7, BMPER, BMS1, BNC1, BNIP3,
BOC, BOK, BOLA3, BORA, BORCS8-MEF2B, BPHL, BRCA1, BRINP1, BRINP2, BRIP1, BROX, BST2, BTBD10, BTBD17, BTBD2, BTBD6, BUB1B, BUB3, BYSL, C11orf87, C12orf43, C16orf89, C17orf113, C1GALT1C1, C1orf210,
C1orf226, C1orf56, C1QA, C1QB, C1QC, C1QL2, C1QL3, C1QTNF3, C1QTNF3-AMACR, C22orf39, C2CD2, C2CD2L, C2CD4A, C2CD4C, C2orf80, C3, C3AR1, C3orf80, C4A, C4B, C4BPB, C4orf33, C5, C5AR2, C6orf141,
C6orf163, C6orf47, C6orf89, C7orf25, C8orf34, C8orf44-SGK3, C8orf48, C8orf82, CA11, CAB39, CABS1, CABYR, CACNA1A, CACNA1C, CACNA1F, CACNA1I, CACNA2D3, CACNB1, CACNB2, CACNG2, CACNG3, CACNG4, CADM2, CADM3, CADPS,
CADPS2, CALB2, CALCOCO2, CALHM5, CALN1, CALY, CAMK1, CAMK1D, CAMK1G, CAMK2A, CAMK2B, CAMK2G, CAMKK1, CAMKV, CAMLG, CAP2, CAPN3, CARD19, CARMIL3, CARNS1, CARTPT, CASKIN1, CASP1, CASP5, CASP6,
CASQ2, CASTOR1, CASTOR2, CASZ1, CAVIN2, CBARP, CBLC, CBLN1, CBLN2, CBX1, CC2D1B, CC2D2A, CCDC102B, CCDC112, CCDC120, CCDC126, CCDC127, CCDC136, CCDC141, CCDC142, CCDC144A, CCDC158, CCDC167, CCDC170, CCDC177,
CCDC18, CCDC180, CCDC22, CCDC47, CCDC51, CCDC59, CCDC66, CCDC68, CCDC77, CCDC80, CCDC85A, CCDC85B, CCDC92B, CCIN, CCL7, CCNC, CCPG1, CCR9, CCSAP, CCSER2, CCT4, CCT6A, CCZ1B, CD163, CD200,
CD34, CD36, CD40, CD53, CD68, CD8A, CD99, CD99L2, CDC37L1, CDC40, CDC42EP2, CDC42EP4, CDCA7L, CDH10, CDH13, CDH2, CDH20, CDH22, CDH23, CDH5, CDH7, CDK1, CDK14, CDK17, CDK5RAP2,
CDKL2, CDKL5, CDKN1C, CDKN3, CDON, CDSN, CDYL, CDYL2, CEACAM6, CEBPG, CEBPZOS, CEL, CELA2A, CELA3A, CELA3B, CELF3, CELF4, CELF5, CEMIP, CENPB, CENPF, CENPP, CENPU, CENPX, CEP112,
CEP15, CEP152, CEP41, CEP43, CEP70, CEP72, CEP78, CEPT1, CERS1, CERS4, CFAP263, CFAP276, CFAP300, CFAP36, CFAP44, CFH, CFTR, CGA, CGNL1, CHAD, CHADL, CHAF1A, CHCHD5, CHDH, CHGB,
CHID1, CHKA, CHL1, CHLSN, CHMP2B, CHN1, CHRDL1, CHRM1, CHRM3, CHRNA5, CHRNB2, CHST10, CHST11, CHST2, CHSY3, CHURC1-FNTB, CIAO3, CIAPIN1, CIART, CIITA, CIMIP5, CINP, CIT, CKM, CKMT2,
CLASP2, CLCN4, CLCN6, CLDN5, CLEC11A, CLEC14A, CLEC16A, CLEC17A, CLEC2B, CLEC2L, CLGN, CLHC1, CLIP3, CLIP4, CLMN, CLSTN2, CLTCL1, CLVS1, CLVS2, CMBL, CMKLR2, CMTM5, CNBP, CNDP1, CNFN,
CNKSR2, CNKSR3, CNN1, CNOT10, CNOT2, CNP, CNPY2, CNR1, CNRIP1, CNTFR, CNTN2, CNTN3, CNTN4, CNTNAP3, CNTNAP4, COCH, COG7, COL11A1, COL13A1, COL14A1, COL15A1, COL1A2, COL24A1, COL25A1, COL4A3,
COL5A1, COL5A2, COL6A3, COL8A1, COL9A3, COLGALT2, COMMD7, COMP, COPS7A, COQ5, COQ6, COQ8A, CORO2B, COX18, COX19, COX6B1, COX7B, COXFA4L3, CP, CPA3, CPAP, CPB1, CPEB1, CPLX1, CPLX2,
CPN2, CPNE4, CPNE6, CPQ, CPSF3, CPT1B, CPT2, CPTP, CPXM1, CRABP1, CRABP2, CRACD, CRADD, CRB1, CRB2, CRCP, CREB3L1, CREG2, CRELD2, CREM, CRIP1, CRIPT, CRISPLD2, CRLS1, CROT,
CRP, CRTAC1, CRYAB, CRYM, CRYZ, CRYZL1, CSAD, CSF1R, CSGALNACT1, CSMD2, CSMD3, CSNK2B, CSPG4, CSPG5, CSPP1, CSRP1, CSRP2, CSTF3, CSTPP1, CTC1, CTF1, CTH, CTNNA2, CTNNA3, CTNNBIP1,
CTR9, CTRB1, CTSF, CTSH, CTSO, CTXN1, CTXND1, CUEDC2, CUL1, CUL4A, CUX2, CWF19L1, CWF19L2, CXCL12, CXCL2, CXXC5, CYB5A, CYB5B, CYB5R5, CYBC1, CYFIP1, CYLD, CYP27C1, CYP2C8, CYP2J2,
CYP2U1, CYP39A1, CYP46A1, CYP4V2, CYRIA, CYSLTR1, CYTH2, CYYR1, CZIB, DAAM2, DACH2, DACT1, DAD1, DAGLB, DAP3, DAPK2, DARS1, DBP, DBR1, DCAF17, DCAF4, DCHS1, DCHS2, DCLK1, DCLRE1C,
DCN, DCTN1, DCUN1D4, DCUN1D5, DCX, DDN, DDO, DDX11, DDX19B, DDX23, DDX39A, DDX51, DDX60, DEGS2, DEK, DENND10, DENND1B, DENND4A, DENND6B, DENR, DEPTOR, DERA, DERPC, DES, DET1,
DGKB, DGKE, DGKI, DGLUCY, DHPS, DHRS1, DHRS11, DHRS2, DHRS4, DHRS7, DHX58, DIABLO, DIO2, DIO3, DIRAS1, DIRAS2, DIRAS3, DISP2, DIXDC1, DKK3, DLC1, DLG2, DLG3, DLGAP2, DLGAP3,
DLGAP5, DLK2, DLST, DLX2, DLX6, DMBT1, DNAAF11, DNAH10, DNAH11, DNAH14, DNAH2, DNAI7, DNAJA3, DNAJA4, DNAJB1, DNAJB11, DNAJB2, DNAJB5, DNAJC17, DNAJC18, DNAJC2, DNAJC24, DNAJC7, DNAL1, DNER,
DNM1, DNM3, DNMT3B, DNPH1, DOCK3, DOCK7, DOCK8, DOK6, DOK7, DPF3, DPP10, DPP3, DPP4, DPP6, DPY19L3, DPYD, DRAM2, DRAXIN, DRC4, DRD1, DRP2, DSC1, DSCAM, DSCAML1, DSTN,
DTNB, DTWD1, DTX3, DUS4L, DUS4L-BCAP29, DUSP19, DUSP22, DUSP9, DYNC1I2, DZANK1, DZIP1, DZIP3, EAPP, EBAG9, ECE2, ECI1, ECI2, ECT2, EDA, EDA2R, EDARADD, EDC3, EDN2, EDRF1, EEF1A2,
EEF1AKMT4-ECE2, EEF1E1-BLOC1S5, EFCAB12, EFCAB7, EFEMP2, EFHD1, EFL1, EFNA5, EFNB3, EGFL7, EGLN2, EGR4, EHBP1, EHBP1L1, EHD3, EHHADH, EID3, EIF1AY, EIF2AK1, EIF2AK3, EIF2S3B, EIF4E3, ELAVL2, ELAVL3, ELAVL4,
ELFN1, ELK1, ELMO1, ELMOD1, ELN, ELOVL2, ELOVL4, ELP1, ELP3, ELP4, EMB, EMC3, EMC8, EMC9, EMID1, EMILIN2, EMILIN3, EML1, EML5, ENAM, ENDOD1, ENDOG, ENG, ENO2, ENOPH1,
ENOSF1, ENPP1, ENPP2, ENSG00000100101, ENSG00000111780, ENSG00000124593, ENSG00000125695, ENSG00000141979, ENSG00000167774, ENSG00000196826, ENSG00000197991, ENSG00000203546, ENSG00000214265, ENSG00000249141, ENSG00000249209, ENSG00000249967, ENSG00000250349, ENSG00000251357, ENSG00000251569, ENSG00000254553, ENSG00000254706, ENSG00000255330, ENSG00000255339, ENSG00000255439, ENSG00000255508,
ENSG00000255639, ENSG00000255872, ENSG00000256646, ENSG00000256950, ENSG00000257341, ENSG00000257390, ENSG00000257411, ENSG00000257767, ENSG00000258064, ENSG00000258461, ENSG00000258465, ENSG00000258529, ENSG00000258539, ENSG00000258653, ENSG00000258677, ENSG00000258728, ENSG00000258790, ENSG00000258830, ENSG00000259164, ENSG00000259900, ENSG00000260007, ENSG00000260092, ENSG00000260170, ENSG00000260272, ENSG00000260342,
ENSG00000260371, ENSG00000260537, ENSG00000260729, ENSG00000260914, ENSG00000261147, ENSG00000261611, ENSG00000261732, ENSG00000261832, ENSG00000261915, ENSG00000262302, ENSG00000262304, ENSG00000262526, ENSG00000262560, ENSG00000263020, ENSG00000263620, ENSG00000264058, ENSG00000264813, ENSG00000266076, ENSG00000266086, ENSG00000266302, ENSG00000266953, ENSG00000266997, ENSG00000267022, ENSG00000267059, ENSG00000267110,
ENSG00000267120, ENSG00000267168, ENSG00000267261, ENSG00000267303, ENSG00000267477, ENSG00000267618, ENSG00000268083, ENSG00000268173, ENSG00000268193, ENSG00000268361, ENSG00000269307, ENSG00000269547, ENSG00000269590, ENSG00000269693, ENSG00000269711, ENSG00000271741, ENSG00000271949, ENSG00000272772, ENSG00000272822, ENSG00000272916, ENSG00000272921, ENSG00000273025, ENSG00000273049, ENSG00000273088, ENSG00000273155,
ENSG00000273167, ENSG00000273217, ENSG00000273259, ENSG00000275163, ENSG00000276087, ENSG00000277971, ENSG00000280148, ENSG00000280893, ENSG00000281938, ENSG00000282034, ENSG00000282278, ENSG00000283149, ENSG00000283189, ENSG00000283201, ENSG00000283228, ENSG00000283321, ENSG00000283515, ENSG00000283580, ENSG00000283761, ENSG00000283782, ENSG00000283809, ENSG00000283977, ENSG00000284461, ENSG00000284773, ENSG00000284776,
ENSG00000284820, ENSG00000284946, ENSG00000284952, ENSG00000284989, ENSG00000285000, ENSG00000285082, ENSG00000285218, ENSG00000285245, ENSG00000285253, ENSG00000285283, ENSG00000285330, ENSG00000285382, ENSG00000285404, ENSG00000285446, ENSG00000285505, ENSG00000285589, ENSG00000285635, ENSG00000285708, ENSG00000285777, ENSG00000285779, ENSG00000285791, ENSG00000285816, ENSG00000285827, ENSG00000285837, ENSG00000285854,
ENSG00000285897, ENSG00000285901, ENSG00000285932, ENSG00000285942, ENSG00000285953, ENSG00000285982, ENSG00000285991, ENSG00000286001, ENSG00000286098, ENSG00000286132, ENSG00000286165, ENSG00000286192, ENSG00000286239, ENSG00000287694, ENSG00000287856, ENSG00000288053, ENSG00000288520, ENSG00000288550, ENSG00000288564, ENSG00000288591, ENSG00000288635, ENSG00000288637, ENSG00000288640, ENSG00000288674, ENSG00000288683,
ENSG00000288684, ENSG00000288698, ENSG00000288710, ENSG00000288721, ENSG00000288725, ENSG00000289027, ENSG00000289282, ENSG00000289653, ENSG00000289685, ENSG00000289690, ENSG00000289692, ENSG00000289695, ENSG00000289697, ENSG00000289720, ENSG00000289724, ENSG00000290180, ENSG00000290230, ENSG00000290315, ENSG00000290318, ENSG00000291239, ENSG00000291240, ENSG00000291312, ENSG00000291313, ENTPD3, ENTREP1,
EOMES, EPB41L4A, EPB41L5, EPCAM, EPHA3, EPHA6, EPHA7, EPHB1, EPHB6, EPHX1, EPM2A, EPM2AIP1, EPN3, EPX, EPYC, ERAL1, ERAP1, ERAP2, ERBB2, ERBB4, ERC2, ERCC1, ERCC4, ERCC5, ERCC6,
ERCC8, ERG, ERICH3, ERMARD, ERMN, ERMP1, ERP44, ERV3-1, ESCO1, ESR1, ESRRG, ETAA1, ETFA, ETFB, ETV1, EVL, EXOC3, EXOC6, EXOSC1, EXOSC2, EXOSC4, EXOSC8, EYA4, EYS, EZH1,
F13A1, F2RL2, FAABTP, FABP3, FABP5, FABP6, FAHD2B, FAIM, FAM114A1, FAM114A2, FAM131B, FAM135B, FAM13B, FAM13C, FAM149A, FAM171A1, FAM181B, FAM204A, FAM20A, FAM217B, FAM221A, FAM228A, FAM229B, FAM43B, FAM47E-STBD1,
FAM50B, FAM76A, FAM89A, FANCB, FANCD2, FANCF, FANCI, FANCM, FBF1, FBLIM1, FBLN2, FBLN7, FBXL13, FBXL4, FBXL7, FBXO10, FBXO11, FBXO15, FBXO17, FBXO2, FBXO40, FCGBP, FCGR3A, FCHO1, FCMR,
FCN1, FER1L6, FGA, FGB, FGD5, FGD6, FGF12, FGF14, FGF9, FGFBP3, FGFR2, FGGY, FGR, FHL1, FHL3, FHL5, FIBCD1, FIBIN, FIBP, FIGNL2, FILIP1, FKBP14, FKBP3, FKBP5, FKBPL,
FLACC1, FLRT1, FLT1, FMN1, FMN2, FMNL3, FMO2, FMOD, FN3K, FN3KRP, FNDC1, FNDC4, FOCAD, FOLR1, FOXF2, FOXG1, FOXI3, FOXO1, FOXO3B, FOXQ1, FPR1, FRAT1, FRK, FRMD3, FRMD4A,
FRMD5, FRMPD3, FRRS1, FRRS1L, FSBP, FSIP1, FST, FSTL3, FSTL4, FTSJ1, FUNDC2, FUT9, FUZ, FXYD6-FXYD2, FZD4, FZD6, FZD9, G6PC1, G6PC2, GABBR1, GABBR2, GABPA, GABRA1, GABRA3, GABRA4,
GABRA5, GABRB1, GABRB2, GABRB3, GABRG1, GABRG2, GAD1, GAD2, GADD45A, GADD45G, GAL3ST3, GALK2, GALNT1, GALNT11, GALNT13, GALNT15, GALNT16, GALNT17, GALNT4, GALNT8, GAMT, GANC, GARIN5A, GARNL3, GAS6,
GASK1B, GATA3, GATC, GATD1, GBE1, GBP3, GBP4, GBP6, GC, GCNT4, GDA, GDAP1, GDAP1L1, GDF11, GDPD5, GEMIN4, GEMIN7, GFAP, GFPT2, GFRA1, GFRA2, GFUS, GGCX, GGT7, GHR,
GIMAP4, GJA4, GJB6, GJC2, GLB1L3, GLDN, GLI3, GLIPR1, GLIS2, GLP1R, GLP2R, GLRA1, GLRA2, GLRA3, GLRX2, GLRX3, GLS2, GLT8D1, GLUD1, GMCL1, GMDS, GMPR, GMPR2, GNA15, GNAL,
GNAO1, GNAZ, GNB4, GNG7, GNMT, GOLGA1, GOLGA7, GOLIM4, GOPC, GP2, GPALPP1, GPANK1, GPATCH11, GPC2, GPC5, GPC6, GPD1, GPER1, GPKOW, GPM6A, GPM6B, GPNMB, GPR107, GPR119, GPR12,
GPR137C, GPR139, GPR153, GPR155, GPR158, GPR173, GPR19, GPR21, GPR22, GPR26, GPR34, GPR37, GPR37L1, GPR4, GPR65, GPR75, GPR85, GPR88, GPRASP1, GPRASP2, GPRASP3, GPRC5B, GPRC5C, GPS1, GPS2,
GPSM1, GPX3, GRB10, GRB7, GREM2, GRHL1, GRIA1, GRIA2, GRIA3, GRID1, GRID2, GRIK3, GRIK4, GRIN1, GRIN2A, GRIP2, GRK5, GRM1, GRM2, GRM3, GRM4, GRM5, GRM7, GRPR, GSN,
GSPT2, GSTA1, GSTCD, GSTZ1, GTF2E2, GTF2H2C, GTF2H3, GTF2H5, GTPBP1, GTPBP8, GUCD1, GUCY1A2, GUCY1B1, GUSB, GYG2, GZF1, H1-3, H2AC25, H2AJ, H2BC10, H2BC6, H3C13, H4C6, HABP4, HACD1,
HACE1, HACL2, HADH, HAP1, HAPLN2, HAPLN4, HAS2, HAUS1, HAUS4, HBA1, HBA2, HCAR1, HCCS, HCN1, HCN2, HCRTR2, HDAC11, HDAC9, HDGFL2, HDHD3, HEATR5A, HECTD2, HECW1, HEMK1, HENMT1,
HEPACAM, HERC3, HERC4, HERC6, HES5, HES6, HFM1, HHATL, HIBADH, HIF3A, HIGD1A, HIGD1B, HINT3, HIP1R, HIRIP3, HIVEP3, HLA-A, HLA-DMB, HLA-DQB1, HLA-DQB2, HLCS, HLF, HMCN1, HMGCLL1, HMGN4,
HMGN5, HMOX1, HNMT, HNRNPAB, HNRNPH3, HNRNPUL2-BSCL2, HOMEZ, HOOK1, HOXA10-HOXA9, HOXA11, HOXA4, HOXA5, HOXB9, HOXC11, HOXC4, HOXD1, HOXD8, HPCA, HPCAL1, HPCAL4, HPD, HPS3, HPS5, HPSE, HRH2,
HRH4, HS6ST2, HS6ST3, HSD17B10, HSD17B13, HSF4, HSPA12A, HSPA14, HSPB6, HTATSF1, HTD2, HTR1A, HTR1B, HTR1E, HTR2C, HTR7, HTRA1, HYAL2, HYAL3, HYKK, IBA57, ICA1, ICA1L, ICAM2, IDH2,
IDS, IFITM10, IFNAR2-IL10RB, IFNB1, IFT140, IFT172, IFT54, IFT56, IFT57, IFT70A, IFT80, IFT81, IFT88, IGFBP1, IGFBPL1, IGHMBP2, IGSF10, IGSF11, IKBIP, IKZF4, IL11RA, IL17RC, IL17RD, IL1R1, IL1RAPL1,
IL1RAPL2, IL22RA1, IL24, IL34, IL6, ILDR1, ILDR2, IMPACT, IMPDH1, IMPG2, INA, INF2, ING2, INKA1, INMT-MINDY4, INO80B-WBP1, INPP4A, INPP4B, INPP5E, INPP5F, INPP5J, INS-IGF2, INSM1, INSRR, INSYN1,
INTS10, INTS14, INTS15, INTS5, INTU, IPCEF1, IPPK, IQCB1, IQCK, IQGAP2, IRAG1, IRAK2, IRAK3, IRF7, IRX2, IRX3, ISCA1, ISCA2, ISLR, ISM1, ISY1, ITGA1, ITGA11, ITGA7, ITGA9,
ITGB1BP1, ITGB7, ITGBL1, ITIH2, ITIH3, ITIH5, ITM2A, ITPKA, IVNS1ABP, JADE3, JAG1, JAKMIP2, JAKMIP3, JAM2, JAM3, JAZF1, JDP2, JMJD4, JMJD7, JPH4, JTB, KAT14, KAT8, KATNA1, KATNB1,
KATNBL1, KBTBD11-OT1, KBTBD3, KCNA3, KCNA4, KCNA6, KCNAB2, KCNAB3, KCNC1, KCNC2, KCNC3, KCND2, KCND3, KCNF1, KCNH7, KCNH8, KCNIP1, KCNIP4, KCNJ10, KCNJ12, KCNJ3, KCNJ6, KCNJ9, KCNK1, KCNK17,
KCNK2, KCNK5, KCNK9, KCNMA1, KCNMB2, KCNMB4, KCNN3, KCNQ3, KCNQ5, KCNT1, KCNT2, KCNV1, KCTD15, KCTD16, KCTD6, KCTD8, KCTD9, KDM1A, KDM4C, KDR, KEAP1, KEL, KHDRBS2, KIAA0408, KIAA0825,
KIAA1191, KIAA1217, KIAA1549L, KIAA1755, KIF11, KIF18A, KIF19, KIF1A, KIF20B, KIF21A, KIF21B, KIF26B, KIF27, KIF4A, KIF7, KIFAP3, KIN, KIRREL3, KITLG, KLC4, KLHDC1, KLHDC2, KLHL1, KLHL13, KLHL2,
KLHL22, KLHL25, KLHL26, KLHL27, KLHL32, KLHL38, KLHL4, KLHL6, KLHL8, KNDC1, KRCC1, KRT13, KRT222, KRT5, KRTAP11-1, KTN1, KYAT1, LAIR1, LAMA2, LAMP5, LANCL2, LANCL3, LAP3, LAPTM5, LARGE1,
LARGE2, LARP1B, LARS1, LARS2, LASP1NB, LCN2, LCORL, LCP2, LDAF1, LDAH, LDB2, LDB3, LDLRAP1, LENG1, LEO1, LEPR, LGALS12, LGALS8, LGALSL, LHFPL4, LHFPL6, LHPP, LHX4, LHX9, LIG3,
LIG4, LIMCH1, LIN9, LINGO2, LINGO3, LINS1, LIPE, LIPG, LIPT2, LITAF, LLGL1, LMBRD1, LMBRD2, LMLN, LMO2, LMOD2, LMTK1, LMTK3, LOC122539214, LOC128031834, LOC128031836, LONRF1, LOX, LOXL4, LPAR1,
LPAR4, LPCAT2, LRFN2, LRFN5, LRGUK, LRMDA, LRP1B, LRP2, LRR1, LRRC2, LRRC24, LRRC3, LRRC32, LRRC34, LRRC39, LRRC3B, LRRC4, LRRC49, LRRC4B, LRRC4C, LRRC55, LRRC7, LRRC73, LRRC75A, LRRC75B,
LRRIQ1, LRRN2, LRRTM2, LRRTM3, LRRTM4, LRSAM1, LSM7, LTB4R2, LUC7L3, LUM, LURAP1L, LUZP2, LY6K, LY75, LYAR, LYG1, LYPD1, LYPD5, LYPD6, LYRM1, LYRM4, LYRM7, LZIC, LZTFL1, LZTS1,
LZTS3, MAB21L1, MAB21L3, MACO1, MACROD1, MAD1L1, MAEA, MAF, MAGEA1, MAGEA4, MAGED1, MAGEE1, MAGEF1, MAGEH1, MAGEL2, MAGIX, MAGOHB, MAIP1, MALRD1, MAMDC2, MAML3, MAMLD1, MAN1A1, MAN1C1, MANEA,
MAOA, MAP1A, MAP2K1, MAP2K6, MAP3K12, MAP3K8, MAP4K2, MAP6, MAP7D3, MAPK10, MAPK14, MAPK8IP2, MAPRE3, MAPT, MARCHF1, MARCHF6, MARCHF8, MARK1, MAS1, MASP1, MAST1, MATCAP1, MATCAP2, MATK, MATN2,
MBTD1, MC1R, MCAT, MCF2L, MCF2L2, MCHR1, MCHR2, MCM9, MCMDC2, MCOLN1, MCPH1, MCTP2, MCTS1, MCUB, ME3, MEA1, MECOM, MED7, MEDAG, MEGF10, MEGF11, MEIS3, MERTK, METTL1, METTL23,
METTL25, METTL2B, METTL3, METTL5, MFSD2A, MFSD2B, MGAT4C, MGP, MGST2, MIA-RAB4B, MICU1, MICU3, MID2, MIER1, MIMS2, MINDY3, MINDY4, MIPEP, MIPOL1, MIS18A, MKNK1, MLC1, MLH3, MLIP, MLKL,
MLLT11, MLPH, MMAB, MMD2, MME, MMP3, MMP9, MMRN1, MMRN2, MMUT, MNS1, MOBP, MOG, MORF4L1, MORF4L2, MORN4, MPDZ, MPHOSPH8, MPHOSPH9, MPND, MPO, MPP3, MPP7, MPPE1, MPPED1,
MRAS, MRGPRF, MRM2, MROH7-TTC4, MROH8, MRPL33, MRPL35, MRPL40, MRPL50, MRPL53, MRPL55, MRPS18C, MRPS23, MRPS33, MSANTD3, MSANTD3-TMEFF1, MSH4, MSH5-SAPCD1, MSRA, MSRB2, MSTO1, MT1M, MT3, MTA3, MTCL3,
MTFMT, MTFP1, MTFR1L, MTG2, MTHFD2L, MTHFR, MTIF2, MTM1, MTMR1, MTMR10, MTMR7, MTO1, MTREX, MTSS1, MTURN, MTUS2, MUC16, MUC20, MUC5AC, MUL1, MVP, MXD4, MYCL, MYEF2, MYH6
